Gene list: ZNF420 human tf ARCHS4 coexpression
Species: Homo sapiens
Database: Enrichr library ARCHS4 TFs Coexp
Set type: genes whose expression correlates most with the named gene across public RNA-seq samples
Resource: http://amp.pharm.mssm.edu/archs4

Genes (299):
ZNF728, TTC3P1, MORF4L1, KIAA0753, PSPH, USPL1, KLHL7, ZC3H14, FGF9, MSH4, YEATS4, BCRP7, AARSD1, THAP1, ZNF708, SUPT16H, MTBP, SMN2, ALG11, GTF2F2, PGGT1B, YAE1, TAF7, FNBP1L, SLC22A25,
STRC, STRN3, AC006116.13, ACTL11P, DDX11L5, ZNF451, CUL2, C3orf49, SCAI, MNAT1, MARCHF6, C8orf48, FAM111A, HLTF, HNRNPH2, SBNO1, IQCB2P, C6orf62, COQ5, GTF3C3, NAALAD2, CCDC90B, RAVER2, MIS12, FRG1HP,
DNTTIP2, FGD5P1, ZFP82, CASP2, RP11-546B8.1, RRAGB, RBM4B, BAG4, SDCBP, RSPRY1, BRMS1L, LRRC49, ZNF253, DPYSL2, CALM2, BRD8, AMMECR1, FGF14, DNAJC24, VENTXP4, RP11-686G8.1, CD200, AP000436.4, RP5-1198O20.5, SPAG7,
ZNF814, DDX5, PRORY, ATP5PDP1, PPIL4, NAE1, EIF2S1, SIMC1, TMEM38B, EIF3M, FAM117B, SRP9, PTBP2, OR2A9P, RBM48, ARV1, APTX, SSBP2, RASA1, LIN7C, ZNF813, CTD-3006G17.2, HPS4, TLR3, TIMM21,
TBC1D12, ADAM17, RPP30, RPS3AP44, TAF9, ZNF84, DAAM1, CRB1, ZNF714, ANAPC13, STAM2, SNRPE, COPS3, CTD-2021K4.1, RANBP6, REDIC1, RP11-694I15.7, ZNF883, HRH4, TVP23C, ZNF527, ZNF260, DHX29, ZNF676, RP11-585F1.6,
CTD-2022H16.3, KIAA0586, CDC40, CTC-559E9.13, TSPAN6, ZNF589, PHOSPHO2, GSTA4, CXADR, RAB18, BLOC1S5, ZNF300, TUBE1, PODNL1, CTD-2554C21.2, HEMK2, UGT2A1, TBL1XR1, KAT14, CCDC15, CCT8, ZNF626, AC019070.1, HMGB1P20, CSTPP1,
ZSCAN21, LRRTM4, ZNF382, PAAF1, NDUFA5, RP11-637O19.3, CD96, INSL6, ZNF404, RP11-289A15.1, TMEM209, TSN, EFCAB3, BCAS2, WDR75, TRBV26OR9-2, AL353898.1, RP11-526D8.11, KIF20B, PSPHP1, HIBCH, ZBED5, HSPE1P10, SNTG2, ZNF829,
ZMYM1, CDKL3, SNAPC1, MDM4, RO60, BET1, KCTD6, ZNF345, MDS2, ZC4H2, SKIDA1, ZNF208, CHD7, HSD17B7, NR6A1, RNF146, ZNF471, TSPYL1, ZNF334, SLC25A35, GNAI3, GNPDA2, ZNF43, DUSP19, ZNF195,
IDH1, FIGN, SETMAR, CTD-2561J22.2, RP4-765C7.2, BEX4, HSDL1, SANBR, RP11-96J15.2, AMY1B, ZC2HC1A, ZDHHC15, GET1, LINC02693, SRSF3, DCLRE1C, ASCC1, RP11-754I20.3, CEP41, LINC00680, COG6, NR2C1, HNRNPR, THAP6, HDAC2,
TEX10, AEBP2, AP1G2, ZNF542P, BTF3L4, SUPT20H, PIP4P2, ZBTB21, ZNF691, SNRNP40, CCT6P2, RP1-281H8.3, RP11-608O8.2, CTD-2331H12.8, ZNF271P, PDS5B, CNOT10, CTD-3018O17.6, DPF2, DLG3, RP11-749H20.3, RP11-15B24.5, MIX23P3, KHDC1, RP11-43F13.1,
RIOK2, ZNF433, EIF4E, SPCS1, SOHLH2, RP1-76C18.1, PRIM1, ZNF487, CLCN1, ZNF550, EIF1B, LINC02210, KIR2DL4, SLC25A26, IFT81, GCSAML, PGDP1, CTD-2583A14.1, ZNF286B, KRT8P39, ELMOD2, ZNF197, YPEL5, TRNT1, SKP1,
NBDY, FXYD6, TTC23L, AC093850.1, STMN1, AASDHPPT, VEZT, APOL4, ZNF280B, KLHL2, JAM2, SLC25A36, RP11-397P13.7, ZNF667, WNK3, LRRC40, HNRNPA3P8, ALG6, NAA15, ALG10B, HACE1, MOB4, LRCH2, UBE2N
